Phenotype: abdominal 5 lateral trichoid sensillum lh1
Species: Drosophila melanogaster
Database: FlyBase phenotype annotations (phenotypic class, or the anatomical structure affected)
Description: Any abdominal lateral trichoid sensillum lh1 (FBbt:00002839) that is part of some abdominal segment 5 (FBbt:00000026).
Identifier: FBbt:00002844
Synonyms: abdominal 5 lateral sensillum trichodeum lh1
Parent terms: is a abdominal lateral trichoid sensillum lh1; part of larval abdominal segment 5

Genes whose perturbation gives this phenotype (1):
- Nrg (Neuroglian): Nrg<l10> (heat sensitive) PMID:9058324
